Caluromys philander: curated Gene Ontology annotations
Source: UniProt-GOA
Evidence codes: ISS sequence or structural similarity

G protein-coupled opsin signaling pathway (biological process, GO:0016056)
- RHO (Rhodopsin): involved in, ISS

G protein-coupled receptor signaling pathway (biological process, GO:0007186)
- RHO: involved in, ISS

absorption of visible light (biological process, GO:0016038)
- RHO: involved in, ISS

phototransduction, visible light (biological process, GO:0007603)
- RHO: involved in, ISS

transducin-mediated opsin signaling pathway (biological process, GO:0141190)
- RHO: involved in, ISS

membrane (cellular component, GO:0016020)
- RHO: located in, ISS

photoreceptor disc membrane (cellular component, GO:0097381)
- RHO: located in, ISS

photoreceptor inner segment membrane (cellular component, GO:0060342)
- RHO: located in, ISS

photoreceptor outer segment membrane (cellular component, GO:0042622)
- RHO: located in, ISS

plasma membrane (cellular component, GO:0005886)
- RHO: located in, ISS

11-cis retinal binding (molecular function, GO:0005502)
- RHO: enables, ISS

G protein-coupled photoreceptor activity (molecular function, GO:0008020)
- RHO: enables, ISS
